Organism: Homo sapiens
Source: Enrichr library Rummagene signatures
Set type: gene sets mined from supplementary tables of open-access papers
Resource: https://rummagene.com/

Labelled up (23):
- ITGB8 (integrin subunit beta 8)
- CLCNKB (chloride voltage-gated channel Kb)
- CLCNKA (chloride voltage-gated channel Ka)
- CKMT2 (creatine kinase, mitochondrial 2)
- PLP1 (proteolipid protein 1)
- MYBL1 (MYB proto-oncogene like 1)
- FUT9 (fucosyltransferase 9)
- CD74 (CD74 molecule)
- CILP (cartilage intermediate layer protein)
- LDB3 (LIM domain binding 3)
- TWIST1 (twist family bHLH transcription factor 1)
- SMTN (smoothelin)
- ALDH8A1 (aldehyde dehydrogenase 8 family member A1)
- CST6 (cystatin E/M)
- MN1 (MN1 proto-oncogene, transcriptional regulator)
- SCN7A (sodium voltage-gated channel alpha subunit 7)
- ALDH1A2 (aldehyde dehydrogenase 1 family member A2)
- FBP2 (fructose-bisphosphatase 2)
- CHL1 (cell adhesion molecule L1 like)
- EPB42 (erythrocyte membrane protein band 4.2)
- LAMP5 (lysosome associated membrane protein 5)
- PTCH1 (patched 1)
- NEFM (neurofilament medium chain)

Gene set: PMC4471824-mmc4.xlsx-Up-Downregulated Genes-Unnamed 12
Study: PMC4471824
